GO term: positive regulation of calcium ion transport into cytosol
Species: Drosophila melanogaster
Database: Gene Ontology annotations
Description: Any process that increases the rate of the directed movement of calcium ions into the cytosol of a cell. The cytosol is that part of the cytoplasm that does not contain membranous or particulate subcellular components.
Identifier: GO:0010524
Parent terms: is a positive regulation of cytosolic calcium ion concentration; is a regulation of calcium ion transport into cytosol; is a positive regulation of calcium ion transmembrane transport
Regulates: positively regulates calcium ion transport into cytosol
Aspect: biological process
Evidence codes: IMP mutant phenotype

Genes annotated directly (1):
- cac (cacophony): involved in, IMP PMID:25445363
